# Emotional neglect

Organism: Homo sapiens
Source: DisGeNET, all sources
Class: Mental or Behavioral Dysfunction

Score below 0.1, mostly text-mined (7):
- CRHR2 (corticotropin releasing hormone receptor 2)
- FKBP5 (FKBP prolyl isomerase 5)
- BDNF (brain derived neurotrophic factor)
- CRHR1 (corticotropin releasing hormone receptor 1)
- HCRT (hypocretin neuropeptide precursor)
- OXTR (oxytocin receptor)
- UBXN11 (UBX domain protein 11)

UMLS: C4296683
